Organism: Mus musculus
Source: miEAA, miRBase Seed family mature

microRNAs (1):
mmu-miR-195a-3p

microRNA set: CAAUAUU
